Organism: Caenorhabditis elegans
Source: WormEnrichr library GO Biological Process AutoRIF
Set type: genes linked to the term through PubMed papers that mention both

Genes (33):
- aak-2 (5'-AMP-activated protein kinase catalytic subunit alpha-2)
- act-2 (Actin-2)
- akt-1 (Serine/threonine-protein kinase akt-1)
- cytb-5.1 (Cytochrome b5)
- cytb-5.2 (Cytochrome b5 heme-binding domain-containing protein)
- daf-16 (Forkhead box protein O)
- daf-2 (Insulin-like receptor subunit beta;Protein kinase domain-containing protein;receptor protein-tyrosine kinase)
- daf-22 (Non-specific lipid-transfer protein-like 2)
- daf-7 (Dauer larva development regulatory growth factor daf-7)
- fasn-1 (Fatty acid synthase)
- fat-1 (Omega-3 fatty acid desaturase fat-1)
- fat-4 (Delta(5) fatty acid desaturase fat-4)
- fat-5 (Delta(9)-fatty-acid desaturase fat-5)
- fat-6 (Delta(9)-fatty-acid desaturase fat-6)
- fat-7 (Delta(9)-fatty-acid desaturase fat-7)
- fath-1 (Fatty acid 2-hydroxylase)
- hlh-30 (Helix-loop-helix protein 30)
- idhg-1 (Isocitrate dehydrogenase)
- mdt-15 (Mediator of RNA polymerase II transcription subunit 15)
- mdt-28 (Coiled-coil domain-containing protein mdt-28)
- nhr-10 (Nuclear hormone receptor family member nhr-10)
- nhr-49 (NR LBD domain-containing protein;Nuclear hormone receptor family member nhr-49)
- nhr-68 (NR LBD domain-containing protein;Nuclear hormone receptor family member nhr-68)
- nhr-80 (Nuclear hormone receptor family member nhr-80)
- pha-4 (Defective pharyngeal development protein 4)
- pod-2 (acetyl-CoA carboxylase;biotin carboxylase)
- pro-2 (Nucleolar complex protein 2 homolog)
- rsks-1 (Ribosomal protein S6 kinase beta)
- sgk-1 (Serine/threonine-protein kinase sgk-1)
- sir-2.1 (NAD-dependent protein deacetylase sir-2.1)
- skn-1 (BZIP domain-containing protein;Protein skinhead-1)
- wht-6 (ABC transporter domain-containing protein)
- Y87G2A.2 (Acyl-coenzyme A thioesterase 8)

Gene set: fatty acid metabolic process (GO:0006631)
